Organism: Homo sapiens
Source: GeneSigDB
Tissue: Pancreas
Study organism: Human
Platform: affy_U133A
Source paper: PMID 15791284, Table21

Genes (30):
- ACTR2 (actin related protein 2)
- AMY1A (amylase alpha 1A)
- CALD1 (caldesmon 1)
- CFDP1 (chromatin remodeling protein CFDP1)
- CLEC4A (C-type lectin domain family 4 member A)
- CLIC4 (CLIC family member 4)
- CLINT1 (clathrin interactor 1)
- COX7B (cytochrome c oxidase subunit 7B)
- DUOX2 (dual oxidase 2)
- FKTN (fukutin)
- GAS1 (growth arrest specific 1)
- GATM (glycine amidinotransferase)
- GOLM1 (golgi membrane protein 1)
- GPX1 (glutathione peroxidase 1)
- GRAMD1C (GRAM domain containing 1C)
- HNMT (histamine N-methyltransferase)
- LBR (lamin B receptor)
- LTF (lactotransferrin)
- MRPL40 (mitochondrial ribosomal protein L40)
- MTF2 (metal response element binding transcription factor 2)
- PAH (phenylalanine hydroxylase)
- REG3A (regenerating family member 3 alpha)
- RGS19 (regulator of G protein signaling 19)
- SAMHD1 (SAM and HD domain containing deoxynucleoside triphosphate triphosphohydrolase 1)
- SCN9A (sodium voltage-gated channel alpha subunit 9)
- SNAPC1 (small nuclear RNA activating complex polypeptide 1)
- ST7 (suppression of tumorigenicity 7)
- TLR3 (toll like receptor 3)
- TPST2 (tyrosylprotein sulfotransferase 2)
- ZNF652 (zinc finger protein 652)

Signature: Pancreas_Fukushima05_20genes_Parenchyma
Table 2. Genes overexpressed in parenchyma adjacent to chronic pancreatitis and to infiltrating pancreatic cancer relative to normal pancreatic parenchyma CP-P: parenchyma adjacent to chronic pancreatitis; PC-P: parenchyma adjacent to infiltrating pancreatic cancer.
